Organism: Homo sapiens
Source: HGNC gene groups

Members (2):
- GVQW3 (GVQW motif containing 3)
- SETMAR

Gene group: Mariner transposase derived genes
Genes in this family contain a tranposase domain derived from domestication of a mariner transposable element. References: PMID:35378129.
Identifier: HGNC group 3472
Parent terms: subgroup of DNA transposon derived genes
